GO term: co-transcriptional mRNA 3'-end processing, cleavage and polyadenylation pathway
Species: Candida dubliniensis CD36
Database: Gene Ontology annotations
Description: Any process involved in transcription termination-coupled 3' processing of RNA polymerase II mRNA transcripts by the 3' end cleavage and addition of a poly(A) tail.
Identifier: GO:0180010
Synonyms: cotranscriptional 3' processing of RNA polymerase II mRNA transcripts
Parent terms: is a mRNA 3'-end processing; is a co-transcriptional RNA 3'-end processing, cleavage and polyadenylation pathway
Aspect: biological process
Evidence codes: IEA electronic annotation

Genes annotated directly: acts upstream of or within, IEA (4):
- ESS1 (peptidylprolyl isomerase)
- CD36_16930 (cleavage polyadenylation factor subunit)
- CD36_10400 (cleavage polyadenylation factor subunit)
- CD36_51490 (Nrd1 complex RNA-binding subunit)
